# Colorectal Neoplasms, Hereditary Nonpolyposis

Organism: Homo sapiens
Source: Comparative Toxicogenomics Database

Marker or mechanism genes (9):
- APC (APC regulator of Wnt signaling pathway): PMID 7661930
- CD44 (CD44 molecule (IN blood group)): PMID 28255344
- EPCAM (epithelial cell adhesion molecule): PMID 25701956
- MLH1 (mutL homolog 1): PMID 14756672, 20020535, 21064154, 22102614, 25701956
- MLH3 (mutL homolog 3): PMID 12702580
- MSH2 (mutS homolog 2): PMID 12702580, 14756672, 22102614, 25701956
- MSH6 (mutS homolog 6): PMID 11586295, 18417481, 22102614, 25701956, 9354786
- PMS2 (PMS1 homolog 2, mismatch repair system component): PMID 14756672, 15887124, 25701956
- TGFBR2 (transforming growth factor beta receptor 2): PMID 9590282

Identifier: MESH:D003123
